Organism: Homo sapiens
Source: Enrichr library ARCHS4 TFs Coexp
Set type: genes whose expression correlates most with the named gene across public RNA-seq samples
Resource: http://amp.pharm.mssm.edu/archs4

Genes (299):
ABLIM3, AC007325.4, AC027612.6, AC079767.3, AC090453.1, AC110299.5, AC139085.2, ACTA1, ACTC1, ACTN2, ADSS1, AFAP1L1, AK1, AKIP1, ALPK3, AMPD1, ANKRD1, ANKRD2, ANKRD23, APOBEC2, ARMCX1, ASB2, ASB5, ATOH8, ATP1B4,
ATP2A1, B3GALT2, BAHD1, BANF1P2, BIN1, BTF3P5, C10orf71, C16orf96, C1orf105, C3orf18, CA3, CACNA1S, CACNB1, CACNG1, CAND2, CAP2, CAPN3, CAPN6, CASP9, CASQ1, CASQ2, CASS4, CAV3, CCDC116, CDC42EP2,
CDH15, CFL2, CHRNA1, CHRNB1, CHRNG, CKM, CLCN5, CLIC4, CORO6, COX6A2, COX7A1, CSRP3, CYB5R1, CYP2J2, CYP7A1, DEPTOR, DES, DGCR2, DHRS7C, DMPK, DOK7, DUSP13B, DUSP29, EFEMP2, ENDOG,
ENO3, ENPP7P12, EXOG, FABP3, FAM174A, FBP2, FBXO10, FGFR4, FHL1, FHL3, FILIP1, FITM1, FLNC, FNDC5, FXR1, FZD9, GADD45G, GALK1, GLIPR2, GPC1, GPR161, GYS1, HDGFP1, HEYL, HHAT,
HIPK4, HJV, HMGB1P14, HMGB3P3, HMX3, HRC, HSPB2, HSPB2-C11orf52, HSPB3, HSPB8, INS-IGF2, IP6K3, ITGA7, ITGB1BP2, JPH1, JPH2, KANK4, KLHL30, KLHL31, KLHL40, KLHL41, KREMEN1, KREMEN2, KRT39, KRT40,
LAMA2, LDB3, LDLRAD2, LMCD1, LMOD2, LMOD3, LRRC14B, LRRC20, LRRC39, MACROD1, MAGOH2P, MAMSTR, MAN1A2, MEF2C, MEGF10, MLIP, MRAS, MSS51, MSTN, MT1XP1, MUSK, MYADML2, MYBPC1, MYBPC2, MYBPH,
MYF6, MYH13, MYH2, MYH3, MYH8, MYL1, MYL11, MYL4, MYL6B, MYLK2, MYMK, MYO18B, MYOD1, MYOM1, MYOM2, MYOM3, MYOT, MYOZ1, MYOZ2, MYPN, NCOA1, NEB, NES, NEXN, NPNT,
NRAP, NTF3, NUDT16L1, OBSCN, OLFML2A, PACSIN3, PDLIM3, PDLIM4, PGAM2, PITX3, PKIA, PLPP7, PPP1R3C, PPP2R3B, PPRC1, PRKAG3, PROB1, PRSS50, PYDC1, PYGM, QNG1, RAPSN, RASSF4, RBM24, RCL1,
RP1-302G2.5, RP11-109N23.6, RP11-142L4.3, RP11-286H14.4, RP11-298A10.2, RP11-318K12.3, RP11-451G4.2, RP11-490D19.8, RP11-514P8.7, RP11-561O4.1, RP11-574K11.27, RP11-626A5.2, RP11-766F14.2, RP11-93O17.2, RP3-341D10.1, RP3-399J4.4, RP4-614C10.1, RPL3L, RPL7P3, RPS26P21, RPS26P52, RPSAP70, RTN2, RYR1, SAMD4A,
SBDS, SBK2, SCN4A, SCO1, SDAD1P2, SELENOW, SELENOWP1, SEPTIN4, SETD7, SGCA, SGCD, SGCG, SHD, SHISA4, SIRT2, SIX1, SKP2, SLC2A12, SLF2, SLN, SLX9, SLX9P1, SMOC2, SMPX, SMTNL1,
SMTNL2, SMYD1, SNAI1, SNRPCP2, SOWAHC, SPATA9, SPEG, SRL, SRPK3, SSPN, STAC3, STARD13, STYXL2, SUMO2P7, SVIL, SYNPO2, SYNPO2L, SYPL2, TACC2, TCAP, TCEA3, TEAD4, TGFBR3L, TMEM38A, TMOD4,
TNFRSF13B, TNNC1, TNNC2, TNNI1, TNNI2, TNNT1, TNNT2, TNNT3, TOP3A, TPM2, TRDN, TRIM54, TRIM55, TRIM72, TTN, TUBB6, TXLNB, UAP1L1, UNC45B, USP13, VASH2, VGLL2, XIRP1, ZNF106

Gene list: MYOG human tf ARCHS4 coexpression
